KHDC3L (Homo sapiens): relations recorded in curated interaction databases

KHDC3L interacts with NLRP5 (IntAct) [PMID 25542835]; NLRP7 (IntAct) [PMID 37148315]; OOEP (IntAct) [PMID 25542835]; PLEKHF2 (IntAct) [PMID 32296183]; TLE6 (IntAct) [PMID 25542835].
KHDC3L is in a complex with NLRP2 (IntAct) [PMID 14681455, 25542835, 27525657, 29606347, 37148315]; NLRP5 (IntAct/CORUM) [PMID 14681455, 25542835, 27525657, 29606347, 37148315]; NLRP7 (IntAct) [PMID 14681455, 25542835, 27525657, 29606347, 37148315]; OOEP (IntAct/CORUM) [PMID 14681455, 25542835, 27525657, 29606347, 37148315]; PADI6 (IntAct) [PMID 14681455, 25542835, 27525657, 29606347, 37148315]; TLE6 (IntAct/CORUM) [PMID 14681455, 25542835, 27525657, 29606347, 37148315].